Organism: Homo sapiens
Source: Enrichr library PFOCR Pathways 2023
Set type: genes read from a pathway figure of a published paper
Resource: https://pfocr.wikipathways.org/

Genes (11):
C3 C5 C6 C7 C9 DGKE FH FLNB TCN1 THBD VTN

Set: PMC6413705 F1
Study: PMC6413705
